positive regulation of dendrite development
Gallus gallus, Gene Ontology annotations

Any process that activates or increases the frequency, rate or extent of dendrite development.

Identifier: GO:1900006
Parent terms: is a positive regulation of neuron projection development; is a regulation of dendrite development; is a positive regulation of developmental process
Regulates: positively regulates dendrite development
Aspect: biological process
Evidence codes: IBA biological aspect of ancestor; IEA electronic annotation

Genes annotated directly (1):
- PACSIN1 (protein kinase C and casein kinase substrate in neurons 1): involved in, IBA

Genes annotated directly: involved in, IEA (5):
BMP5, COBL, DAB2IP, ALK, BMP7
